Organism: Homo sapiens
Source: Harmonizome dataset GeneRIF Biological Term Annotations
Set type: biological term
Association: gene-biological term associations from literature-supported statements describing functions of genes
Measurement: association by literature curation

Genes (11):
TP53, MSRB1, SURF1, NKX2-1, PADI2, CRP, LEP, CYP2E1, B3GAT1, SULT1E1, ATOX1

Gene set: proteinbound
